Curated Gene Ontology annotations of one organism
Evidence codes: ISS sequence or structural similarity

peroxisomal matrix (cellular component, GO:0005782)
- O24339 (Catalase): located in, ISS

Organism: Soldanella alpina
